Organism: Homo sapiens
Source: Rat Genome Database disease ontology annotations
Evidence codes: EXP inferred from experiment; IAGP association of genotype and phenotype

Genes annotated directly (11):
- CP (ceruloplasmin): IAGP from ClinVar PMID:16629161
- CYP2D6 (cytochrome P450 family 2 subfamily D member 6 (gene/pseudogene)): EXP from CTD PMID:15570195
- GBA1 (glucosylceramidase beta 1): IAGP from ClinVar PMID:10079102
- GCH1 (GTP cyclohydrolase 1): EXP from CTD PMID:17368676
- NPY (neuropeptide Y): EXP from CTD PMID:10675796
- NTS (neurotensin): EXP from CTD PMID:8036282
- PDE8B (phosphodiesterase 8B): EXP from CTD PMID:20085714
- RLIM (ring finger protein, LIM domain interacting): IAGP from ClinVar PMID:25741868
- SYNJ1 (synaptojanin 1): IAGP from ClinVar PMID:23804563
- VPS13A (vacuolar protein sorting 13 homolog A): IAGP from ClinVar PMID:25741868
- VPS35 (VPS35 retromer complex component): IAGP from ClinVar PMID:21763482

Further genes annotated to more specific terms (12):
ARHGEF9, ATAD1, CTNNB1, CTSD, GLRA1, GLRB, GPHN, HSD17B4, LAMA2, LOC126806658, SLC6A5, TRAK1

Disease: Muscle Rigidity
Continuous involuntary sustained muscle contraction which is often a manifestation of BASAL GANGLIA DISEASES. When an affected muscle is passively stretched, the degree of resistance remains constant regardless of the rate at which the muscle is stretched. This feature helps to distinguish rigidity from MUSCLE SPASTICITY. (From Adams et al., Principles of Neurology, 6th ed, p73)
Identifier: DOID:9001480
Synonyms: Catatonic Rigidity; Cogwheel Rigidities; Cogwheel Rigidity; Extensor Rigidity; Extrapyramidal Rigidity; Gegenhalten
Parent terms: is a muscular disease; is a Muscle Hypertonia
Child terms with annotated genes: hyperekplexia (12)
